Organism: Homo sapiens
Source: Harmonizome dataset DisGeNET Gene-Phenotype Associations
Set type: phenotype
Association: gene-phenotype associations curated from genetic association studies
Measurement: genetic association by data aggregation from genome-wide association and other genetic association studies

Genes (23):
- AOAH (acyloxyacyl hydrolase)
- ATN1 (atrophin 1)
- BDNF (brain derived neurotrophic factor)
- BECN1 (beclin 1)
- CCL2 (C-C motif chemokine ligand 2)
- CCL3 (C-C motif chemokine ligand 3)
- CCR1 (C-C motif chemokine receptor 1)
- CLTC (clathrin heavy chain)
- CYP19A1 (cytochrome P450 family 19 subfamily A member 1)
- IFNG (interferon gamma)
- IL17A (interleukin 17A)
- IL1B (interleukin 1 beta)
- IL1R2 (interleukin 1 receptor type 2)
- IL6 (interleukin 6)
- LGALS9 (galectin 9)
- MOS (MOS proto-oncogene, serine/threonine kinase)
- MUC16 (mucin 16, cell surface associated)
- NGF (nerve growth factor)
- SLC4A1 (solute carrier family 4 member 1 (Diego blood group))
- SOD2 (superoxide dismutase 2)
- TACR1 (tachykinin receptor 1)
- TRPV1 (transient receptor potential cation channel subfamily V member 1)
- VEGFA (vascular endothelial growth factor A)

Set: Pelvic Pain
Link: https://www.disgenet.org/browser/0/1/0/C0030794
